# urostyle

Organism: Danio rerio
Source: ZFIN single-gene phenotypes, by affected structure or process
Aspect: zebrafish anatomy

This centrum may be formed via the fusion of the terminal centrum and half-centrum. It is sometimes termed the 'ultimate' vertebra. Develops from the fused preural centrum 1+ ural centrum 1.

Genes whose perturbation gives this phenotype (2):
- gdf5 (growth differentiation factor 5): (morphology) gdf5<uu3703/uu3703> (AB) ZDB-PUB-210710-11
- trpm7 (transient receptor potential cation channel, subfamily M, member 7): (composition) trpm7<j124e1/j124e1> ZDB-PUB-050413-15

Identifier: ZFA:0000158
Synonyms: compound centrum; last vertebra; ultimate vertebra
Parent terms: is a endochondral bone; part of caudal fin skeleton
